# Positive Regulation of Granulocyte Chemotaxis (GO:0071624)

Organism: Homo sapiens
Source: Enrichr library GO Biological Process 2026
Set type: genes annotated to a Gene Ontology biological process
Resource: http://www.geneontology.org/

Genes (22):
- C1QBP (complement C1q binding protein)
- CAMK1D (calcium/calmodulin dependent protein kinase ID)
- CCL19 (C-C motif chemokine ligand 19)
- CCL21 (C-C motif chemokine ligand 21)
- CCR7 (C-C motif chemokine receptor 7)
- CD74 (CD74 molecule)
- CXCL8 (C-X-C motif chemokine ligand 8)
- DAPK2 (death associated protein kinase 2)
- DNM1L (dynamin 1L)
- MCU (mitochondrial calcium uniporter)
- MDK (midkine)
- MOSPD2 (motile sperm domain containing 2)
- NCKAP1L (NCK associated protein 1 like)
- PERP (p53 apoptosis effector related to PMP22)
- RAC1 (Rac family small GTPase 1)
- RAC2 (Rac family small GTPase 2)
- RIPOR2 (RHO family interacting cell polarization regulator 2)
- S100A14 (S100 calcium binding protein A14)
- S100A7 (S100 calcium binding protein A7)
- THBS4 (thrombospondin 4)
- TIRAP (TIR domain containing adaptor protein)
- XCL1 (X-C motif chemokine ligand 1)
